Relations of Homo sapiens UQCC2 in curated interaction databases, through Pathway Commons

UQCC2 interacts with ACAD9 (BioGRID) [PMID 32877691]; AURKA (BioGRID) [PMID 23443559]; BLTP3A (IntAct/BioGRID) [PMID 27173435]; C15orf48 (BioGRID) [PMID 27499296]; CAPZB (BioGRID) [PMID 35271311]; CDKN2D (IntAct/BioGRID) [PMID 32296183]; CDR2 (IntAct/BioGRID) [PMID 27173435, 28514442]; CEACAM5 (IntAct/BioGRID) [PMID 21988832]; CEP76 (BioGRID) [PMID 23443559]; CHCHD2 (BioGRID) [PMID 27499296]; COX20 (IntAct/BioGRID) [PMID 26186194, 28514442, 33961781]; CXCR4 (BioGRID) [PMID 33961781]; EXOC8 (IntAct/BioGRID) [PMID 32296183]; GNG13 (IntAct/BioGRID) [PMID 32296183]; GRB2 (IntAct/BioGRID) [PMID 25814554]; HSPB1 (IntAct/BioGRID) [PMID 25277244]; IKBKE (IntAct) [PMID 17353931]; MAPT (IntAct) [PMID 35063084]; MKRN3 (IntAct/BioGRID) [PMID 32296183]; MRFAP1 (IntAct/BioGRID) [PMID 32296183]; MRPS18C (BioGRID) [PMID 33961781]; NDUFA4 (BioGRID) [PMID 27499296]; NRDE2 (IntAct/BioGRID) [PMID 32296183]; OCIAD1 (BioGRID) [PMID 27499296]; OXLD1 (IntAct/BioGRID) [PMID 26186194, 28514442].
UQCC2 interacts with P3H1 (IntAct/BioGRID) [PMID 28514442, 33961781]; PDK1 (IntAct/BioGRID) [PMID 29568061]; PLPPR2 (BioGRID) [PMID 26186194]; PMPCA (BioGRID) [PMID 32877691]; RABGAP1L (IntAct/BioGRID) [PMID 25814554]; S100P (BioGRID) [PMID 33961781]; SBF1 (BioGRID) [PMID 27432908]; SLX1A (IntAct/BioGRID) [PMID 28514442]; SLX1B (IntAct/BioGRID) [PMID 28514442]; SNAP25 (IntAct/BioGRID) [PMID 32296183]; TM2D2 (IntAct/BioGRID) [PMID 28514442, 33961781]; TMEM185A (IntAct/BioGRID) [PMID 28514442]; TPT1 (BioGRID) [PMID 28846114]; TRAPPC2 (IntAct/BioGRID) [PMID 32296183]; TRAPPC2B (BioGRID) [PMID 32296183]; TRIM25 (BioGRID) [PMID 29117863]; TRUB2 (BioGRID) [PMID 27499296]; TUBGCP2 (BioGRID) [PMID 23443559]; TUBGCP4 (BioGRID) [PMID 23443559]; TXN2 (IntAct/BioGRID) [PMID 32296183]; UQCC1 (IntAct/BioGRID) [PMID 24385928, 28514442, 33961781]; UQCC4 (BioGRID) [PMID 33961781]; VHL (IntAct) [PMID 17353931]; YARS2 (IntAct/BioGRID) [PMID 28514442]; YBEY (IntAct/BioGRID) [PMID 28514442].
UQCC2 interacts with ZNF765 (IntAct/BioGRID) [PMID 32296183]; ZRANB1 (BioGRID) [PMID 35944360].